# Lef1 (lymphoid enhancer binding factor 1)

Organism: Mus musculus
Source: TFLink, small-scale evidence

Targets (33):
- Mmp13 (matrix metallopeptidase 13): inferred by curator [TRRUST]; PMID 19783677, 29087512, 17971297
- Lrp5 (low density lipoprotein receptor-related protein 5): inferred by curator [TRRUST]; PMID 29087512, 19650108
- Runx2 (runt related transcription factor 2): inferred by curator [TRRUST]; PMID 29087512, 16267835
- Mmp7 (matrix metallopeptidase 7): inferred by curator [TRRUST]; PMID 11158322, 29087512
- Tcf3 (transcription factor 3): inferred by curator [TRRUST]; PMID 29087512, 8479911
- Cdh1 (cadherin 1): inferred by curator [TRRUST]; PMID 29087512, 17452626
- Ctnnb1 (catenin beta 1): chromatin immunoprecipitation assay, inferred by curator [GTRD, TRRUST]; PMID 27924024, 11986304, 29087512, 19650108
- Fgf18 (fibroblast growth factor 18): chromatin immunoprecipitation assay, inferred by curator [GTRD, TRRUST]; PMID 29087512, 27924024, 17158875
- Dsg4 (desmoglein 4): inferred by curator [TRRUST]; PMID 29087512, 19683850
- Ncam1 (neural cell adhesion molecule 1): inferred by curator [TRRUST]; PMID 11696550, 29087512
- Col2a1 (collagen, type II, alpha 1): inferred by curator [TRRUST]; PMID 22815835, 29087512
- Pou1f1 (POU domain, class 1, transcription factor 1): inferred by curator [TRRUST]; PMID 29087512, 20807761
- Rag2 (recombination activating gene 2): inferred by curator [TRED, TRRUST]; PMID 12244173, 17202159, 29087512
- Foxj1 (forkhead box J1): inferred by curator [TRRUST]; PMID 18723525, 29087512
- Pou5f1 (POU domain, class 5, transcription factor 1): inferred by curator [TRRUST]; PMID 20659708, 29087512
- mt-Co2 (cytochrome c oxidase II, mitochondrial): chromatin immunoprecipitation assay, inferred by curator [GTRD, TRRUST]; PMID 19783677, 29087512, 27924024
- Elane (elastase, neutrophil expressed): inferred by curator [TRRUST]; PMID 29087512, 14594802
- Tcf7l1 (transcription factor 7 like 1 (T cell specific, HMG box)): inferred by curator [TRRUST]; PMID 29087512, 8479911
- Ptgs2 (prostaglandin-endoperoxide synthase 2): inferred by curator [TRRUST]; PMID 19783677, 14552705, 29087512, 17945188
- Il4 (interleukin 4): inferred by curator [TRRUST]; PMID 18579517, 29087512
- Il13 (interleukin 13): inferred by curator [TRRUST]; PMID 18579517, 29087512
- Col11a1 (collagen, type XI, alpha 1): inferred by curator [TRRUST]; PMID 18280717, 29087512
- Cdx4 (caudal type homeobox 4): inferred by curator [TRRUST]; PMID 16309666, 29087512
- Msx2 (msh homeobox 2): inferred by curator [TRRUST]; PMID 14551209, 29087512
- Neurog1 (neurogenin 1): inferred by curator [TRRUST]; PMID 29087512, 15031118
- Dll1 (delta like canonical Notch ligand 1): inferred by curator [TRRUST]; PMID 29087512, 15545629
- Hes7 (hes family bHLH transcription factor 7): inferred by curator [TRRUST]; PMID 23326414, 29087512
- Ccl7 (C-C motif chemokine ligand 7): inferred by curator [TRRUST]; PMID 11118053, 29087512
- Dkk1 (dickkopf WNT signaling pathway inhibitor 1): inferred by curator [TRRUST]; PMID 25545010, 29087512
- Ovol1 (ovo like zinc finger 1): inferred by curator [TRRUST]; PMID 29087512, 11983900
- Mesp1 (mesoderm posterior 1): inferred by curator [TRRUST]; PMID 29087512, 23417899
- Zbtb16 (zinc finger and BTB domain containing 16): inferred by curator [TRRUST]; PMID 29087512, 19723763; inferred by curator [TRRUST]; PMID 29087512, 19723763
- Il5 (interleukin 5): inferred by curator [TRRUST]; PMID 18579517, 29087512
